Gene set: Th1 Cell (id:598)
Species: Homo sapiens
Database: Enrichr library HuBMAP ASCT plus B augmented w RNAseq Coexpression
Set type: marker genes of a cell type
Resource: https://hubmapconsortium.github.io/ccf-asct-reporter/

Genes (102):
- TRAV17 (T cell receptor alpha variable 17)
- TRAT1 (T cell receptor associated transmembrane adaptor 1)
- TRAV12-1 (T cell receptor alpha variable 12-1)
- PTPRC (protein tyrosine phosphatase receptor type C)
- TRBV2 (T cell receptor beta variable 2)
- SLAMF1 (signaling lymphocytic activation molecule family member 1)
- AOAH (acyloxyacyl hydrolase)
- GIMAP4 (GTPase, IMAP family member 4)
- HCST (hematopoietic cell signal transducer)
- TRAV8-6 (T cell receptor alpha variable 8-6)
- GIMAP7 (GTPase, IMAP family member 7)
- GZMM (granzyme M)
- TRAV12-3 (T cell receptor alpha variable 12-3)
- CD5 (CD5 molecule)
- CD3E (CD3 epsilon subunit of T-cell receptor complex)
- JAML (junction adhesion molecule like)
- TRAV29DV5 (T cell receptor alpha variable 29/delta variable 5)
- CD96 (CD96 molecule)
- CD28 (CD28 molecule)
- DOK2 (docking protein 2)
- PRF1 (perforin 1)
- TBX21 (T-box transcription factor 21)
- SLA (Src like adaptor)
- TRAV8-2 (T cell receptor alpha variable 8-2)
- TRBV6-1 (T cell receptor beta variable 6-1)
- GPR65 (G protein-coupled receptor 65)
- CTLA4 (cytotoxic T-lymphocyte associated protein 4)
- SELPLG (selectin P ligand)
- TRBV6-5 (T cell receptor beta variable 6-5)
- ICOS (inducible T cell costimulator)
- GZMK (granzyme K)
- TRBC1 (T cell receptor beta constant 1)
- TRGV10 (T cell receptor gamma variable 10 (non-functional))
- CCR5 (C-C motif chemokine receptor 5)
- CD247 (CD247 molecule)
- TRAV14DV4 (T cell receptor alpha variable 14/delta variable 4)
- ITK (IL2 inducible T cell kinase)
- TRAV13-1 (T cell receptor alpha variable 13-1)
- SH2D1A (SH2 domain containing 1A)
- CD3G (CD3 gamma subunit of T-cell receptor complex)
- TRAV19 (T cell receptor alpha variable 19)
- GPR171 (G protein-coupled receptor 171)
- TNFSF8 (TNF superfamily member 8)
- GZMH (granzyme H)
- CD3D (CD3 delta subunit of T-cell receptor complex)
- GRAP2 (GRB2 related adaptor protein 2)
- CST7 (cystatin F)
- IL18RAP (interleukin 18 receptor accessory protein)
- SIRPG (signal regulatory protein gamma)
- CTSW (cathepsin W)
- CD48 (CD48 molecule)
- TRAV26-1 (T cell receptor alpha variable 26-1)
- CD52 (CD52 molecule)
- TRBV4-1 (T cell receptor beta variable 4-1)
- TAGAP (T cell activation RhoGTPase activating protein)
- TRBV9 (T cell receptor beta variable 9)
- CXCR3 (C-X-C motif chemokine receptor 3)
- CD8B (CD8 subunit beta)
- TRAV13-2 (T cell receptor alpha variable 13-2)
- ID2 (inhibitor of DNA binding 2)
- TIGIT (T cell immunoreceptor with Ig and ITIM domains)
- GNLY (granulysin)
- CD7 (CD7 molecule)
- TRDC (T cell receptor delta constant)
- NKG7 (natural killer cell granule protein 7)
- GZMB (granzyme B)
- CCL4 (C-C motif chemokine ligand 4)
- CD2 (CD2 molecule)
- TRBV20-1 (T cell receptor beta variable 20-1)
- TRAV9-2 (T cell receptor alpha variable 9-2)
- TRBV18 (T cell receptor beta variable 18)
- TRAC (T cell receptor alpha constant)
- TRAV8-3 (T cell receptor alpha variable 8-3)
- CCR7 (C-C motif chemokine receptor 7)
- TRBV5-1 (T cell receptor beta variable 5-1)
- FASLG (Fas ligand)
- BIN2 (bridging integrator 2)
- UBASH3A (ubiquitin associated and SH3 domain containing A)
- TRBV7-2 (T cell receptor beta variable 7-2)
- TRAV12-2 (T cell receptor alpha variable 12-2)
- ZAP70 (zeta chain of T cell receptor associated protein kinase 70)
- GIMAP5 (GTPase, IMAP family member 5)
- CD6 (CD6 molecule)
- GZMA (granzyme A)
- TRAV4 (T cell receptor alpha variable 4)
- TRBV6-2 (T cell receptor beta variable 6-2)
- TRBV7-9 (T cell receptor beta variable 7-9)
- THEMIS (thymocyte selection associated)
- KLRB1 (killer cell lectin like receptor B1)
- IL7R (interleukin 7 receptor)
- TRBV29-1 (T cell receptor beta variable 29-1)
- GBP5 (guanylate binding protein 5)
- CD69 (CD69 molecule)
- TRAV21 (T cell receptor alpha variable 21)
- IL2RG (interleukin 2 receptor subunit gamma)
- TRGC2 (T cell receptor gamma constant 2)
- TRBV19 (T cell receptor beta variable 19)
- CYTIP (cytohesin 1 interacting protein)
- P2RY10 (P2Y receptor family member 10)
- PYHIN1 (pyrin and HIN domain family member 1)
- CD40LG (CD40 ligand)
- TRBV3-1 (T cell receptor beta variable 3-1)
